# GO0032465 regulation of cytokinesis

Organism: Mus musculus
Source: miEAA, miRWalk GO mature

microRNAs (5):
mmu-miR-181b-5p, mmu-miR-223-3p, mmu-miR-466h-5p, mmu-miR-190a-5p, mmu-miR-1a-3p
